positive regulation of circulating fibrinogen levels
Gallus gallus, Gene Ontology annotations

Any process that increases the quantity of fibrinogen circulating in the bloodstream.

Identifier: GO:0061755
Parent terms: is a regulation of circulating fibrinogen levels
Aspect: biological process
Evidence codes: IEA electronic annotation

Genes annotated directly (1):
- B4GALT1 (beta-1,4-galactosyltransferase 1): involved in, IEA
